Gene set: actin-based cell projection (GO:0098858)
Species: Drosophila melanogaster
Database: FlyEnrichr library GO Cellular Component 2018
Set type: genes annotated to a Gene Ontology cellular component

Genes (14):
Abi, Cad74A, Cad99C, ck, Dnali1, kra, kug, Mipp1, Myo10A, Nrg, shg, shot, WASp, wkd
